Gene list: Abnormal Adrenal Gland Morphology (MP:0000639)
Species: Mus musculus
Database: Enrichr library KOMP2 Mouse Phenotypes 2022
Set type: genes associated with a phenotype
Resource: https://www.mousephenotype.org/

Genes (23):
- Acoxl (acyl-Coenzyme A oxidase-like)
- Bmerb1 (bMERB domain containing 1)
- Catsper3 (cation channel, sperm associated 3)
- Cfd (complement factor D)
- Ddx24 (DEAD box helicase 24)
- Dusp12 (dual specificity phosphatase 12)
- Fam32a (family with sequence similarity 32, member A)
- Gdap1 (ganglioside-induced differentiation-associated-protein 1)
- Gfm2 (G elongation factor, mitochondrial 2)
- Gp2 (glycoprotein 2 zymogen granule membrane)
- Katnip (katanin interacting protein)
- Lmod3 (leiomodin 3 (fetal))
- Mb21d2 (Mab-21 domain containing 2)
- Mief1 (mitochondrial elongation factor 1)
- Naa10 (N(alpha)-acetyltransferase 10, NatA catalytic subunit)
- Niban3 (niban apoptosis regulator 3)
- Pdik1l (PDLIM1 interacting kinase 1 like)
- Pdss1 (prenyl (solanesyl) diphosphate synthase, subunit 1)
- Slc17a8 (solute carrier family 17 (sodium-dependent inorganic phosphate cotransporter), member 8)
- Stk26 (serine/threonine kinase 26)
- Tmem237 (transmembrane protein 237)
- Trabd (TraB domain containing)
- Trabd2b (TraB domain containing 2B)
